peroxisome biogenesis disorder 2A
Homo sapiens, Alliance of Genome Resources disease annotations

A Zellweger syndrome that has material basis in homozygous mutation in the PEX5 gene on chromosome 12p13.

Identifier: DOID:0080477
Synonyms: PBD2A; peroxisome biogenesis disorder 2A (Zellweger)
Parent terms: is a peroxisomal biogenesis disorder; is a Zellweger syndrome
Evidence codes: IAGP association of genotype and phenotype; IEA electronic annotation

Associated genes (2):
- PEX5 (peroxisomal biogenesis factor 5): implicated, IAGP | implicated via orthology, IEA based on Pex5 (Dme)
- PEX5L (peroxisomal biogenesis factor 5 like): implicated via orthology, IEA based on Pex5 (Dme)
